hereditary spherocytosis type 2
Xenopus laevis, Alliance of Genome Resources disease annotations

A hereditary spherocytosis that has material basis in an autosomal dominant mutation of the SPTB gene on chromosome 14q23.3.

Identifier: DOID:0110917
Synonyms: HS2; SPH2; Spherocytosis, Type 2
Parent terms: is a autosomal dominant disease; is a hereditary spherocytosis
Evidence codes: IEA electronic annotation

Associated genes (1):
- sptb.L (spectrin beta, erythrocytic L homeolog): implicated via orthology, IEA based on SPTB (Hsa)
